Gene set: THERAPEUTIC ANDROGEN
Species: Homo sapiens
Database: Harmonizome dataset DGIdb Drug Targets 2026
Link: https://dgidb.org/results?searchType=drug&searchTerms=THERAPEUTIC ANDROGEN
Set type: drug
Association: protein-drug associations by data aggregation and curation
Measurement: association by data aggregation

Genes (17):
- GADD45G (growth arrest and DNA damage inducible gamma)
- CD52 (CD52 molecule)
- CD9 (CD9 molecule)
- AQP9 (aquaporin 9)
- AQP1 (aquaporin 1 (Colton blood group))
- TAT (tyrosine aminotransferase)
- FST (follistatin)
- AKR1C3 (aldo-keto reductase family 1 member C3)
- IGF2 (insulin like growth factor 2)
- FOLH1 (folate hydrolase 1)
- TAC1 (tachykinin precursor 1)
- PTH (parathyroid hormone)
- TGFB1 (transforming growth factor beta 1)
- GSTP1 (glutathione S-transferase pi 1)
- NTRK1 (neurotrophic receptor tyrosine kinase 1)
- NR3C1 (nuclear receptor subfamily 3 group C member 1)
- VDR (vitamin D receptor)
